Set: MP_ABNORMAL_DOPAMINE_LEVEL
Species: Mus musculus
Database: MSigDB 2026.2.Mm, Mammalian Phenotype Ontology
Description: greater or less than the normal amount of this catecholamine neurotransmitter and neurohormone, derived from tyrosine and the precursor to norepinephrine and epinephrine; functions as a neurotransmitter in the brain and as a hormone to inhibit the release of prolactin from the anterior lobe of the pituitary
Exact source: MP:0001905

Members (93):
- Adcy2 (adenylate cyclase 2)
- Adgrl3 (adhesion G protein-coupled receptor L3)
- Adh7 (alcohol dehydrogenase 7 (class IV), mu or sigma polypeptide)
- Apba1 (amyloid beta precursor protein binding family A member 1)
- Aqp4 (aquaporin 4)
- Arhgef10 (Rho guanine nucleotide exchange factor 10)
- Cd81 (CD81 antigen)
- Cdh2 (cadherin 2)
- Cdnf (cerebral dopamine neurotrophic factor)
- Celf6 (CUGBP, Elav-like family member 6)
- Chrm1 (cholinergic receptor, muscarinic 1, CNS)
- Chrm5 (cholinergic receptor, muscarinic 5)
- Cmya5 (cardiomyopathy associated 5)
- Cntnap4 (contactin associated protein-like 4)
- Comt (catechol-O-methyltransferase)
- Dbh (dopamine beta hydroxylase)
- Ddc (dopa decarboxylase)
- Dnajc12 (DnaJ heat shock protein family (Hsp40) member C12)
- Drd2 (dopamine receptor D2)
- Drd3 (dopamine receptor D3)
- Drd4 (dopamine receptor D4)
- En1 (engrailed 1)
- Esr2 (estrogen receptor 2 (beta))
- Fez1 (fasciculation and elongation protein zeta 1)
- Foxp2 (forkhead box P2)
- Fyn (Fyn proto-oncogene, Src family tyrosine kinase)
- Gch1 (GTP cyclohydrolase 1)
- Gjb6 (gap junction protein, beta 6)
- Gnas (GNAS complex locus)
- Gpr37 (G protein-coupled receptor 37)
- Gpr88 (G-protein coupled receptor 88)
- Grm2 (glutamate receptor, metabotropic 2)
- Gstm1 (glutathione S-transferase, mu 1)
- Hdc (histidine decarboxylase)
- Hipk2 (homeodomain interacting protein kinase 2)
- Hprt1 (hypoxanthine phosphoribosyltransferase 1)
- Htr1a (5-hydroxytryptamine (serotonin) receptor 1A)
- Il6 (interleukin 6)
- Kcnj6 (potassium inwardly-rectifying channel, subfamily J, member 6)
- Khdrbs2 (KH domain containing, RNA binding, signal transduction associated 2)
- Lag3 (lymphocyte-activation gene 3)
- Lpar1 (lysophosphatidic acid receptor 1)
- Lrrk2 (leucine-rich repeat kinase 2)
- Lrtm2 (leucine-rich repeats and transmembrane domains 2)
- Maf1 (MAF1 homolog, negative regulator of RNA polymerase III)
- Maoa (monoamine oxidase A)
- Mapk10 (mitogen-activated protein kinase 10)
- Mdk (midkine)
- Miat (myocardial infarction associated transcript (non-protein coding))
- Nenf (neuron derived neurotrophic factor)
- Nos3 (nitric oxide synthase 3, endothelial cell)
- Nr4a2 (nuclear receptor subfamily 4, group A, member 2)
- Ntsr1 (neurotensin receptor 1)
- Oprl1 (opioid receptor-like 1)
- Pah (phenylalanine hydroxylase)
- Park7 (Parkinson disease (autosomal recessive, early onset) 7)
- Per1 (period circadian clock 1)
- Pgam5 (phosphoglycerate mutase family member 5)
- Pink1 (PTEN induced putative kinase 1)
- Pitx3 (paired-like homeodomain transcription factor 3)
- Pla2g4a (phospholipase A2, group IVA (cytosolic, calcium-dependent))
- Plat (plasminogen activator, tissue)
- Pnkd (paroxysmal nonkinesiogenic dyskinesia)
- Pomc (pro-opiomelanocortin-alpha)
- Ppargc1a (peroxisome proliferative activated receptor, gamma, coactivator 1 alpha)
- Prkn (parkin RBR E3 ubiquitin protein ligase)
- Prl (prolactin)
- Ptger1 (prostaglandin E receptor 1 (subtype EP1))
- Pts (6-pyruvoyl-tetrahydropterin synthase)
- Sh3kbp1 (SH3-domain kinase binding protein 1)
- Slc18a2 (solute carrier family 18 (vesicular monoamine), member 2)
- Slc22a3 (solute carrier family 22 (organic cation transporter), member 3)
- Slc23a2 (solute carrier family 23 (nucleobase transporters), member 2)
- Slc25a12 (solute carrier family 25 (mitochondrial carrier, Aralar), member 12)
- Slc6a2 (solute carrier family 6 (neurotransmitter transporter, noradrenalin), member 2)
- Slc6a3 (solute carrier family 6 (neurotransmitter transporter, dopamine), member 3)
- Slitrk2 (SLIT and NTRK-like family, member 2)
- Snap25 (synaptosomal-associated protein 25)
- Snca (synuclein, alpha)
- Sorcs2 (sortilin-related VPS10 domain containing receptor 2)
- Spr (sepiapterin reductase)
- Sstr2 (somatostatin receptor 2)
- Taar1 (trace amine-associated receptor 1)
- Tacr1 (tachykinin receptor 1)
- Tafa1 (TAFA chemokine like family member 1)
- Tgfb2 (transforming growth factor, beta 2)
- Th (tyrosine hydroxylase)
- Tnc (tenascin C)
- Tor1a (torsin family 1, member A (torsin A))
- Ube3a (ubiquitin protein ligase E3A)
- Ucp2 (uncoupling protein 2 (mitochondrial, proton carrier))
- Vav3 (vav guanine nucleotide exchange factor 3)
- Vps35 (VPS35 retromer complex component)
